GO0030031 cell projection assembly
Mus musculus, miEAA, miRWalk GO mature

microRNAs (4):
- mmu-miR-31-5p
- mmu-let-7b-5p
- mmu-miR-150-5p
- mmu-miR-30e-5p
